Organism: Homo sapiens
Source: Harmonizome dataset Phosphosite Textmining Biological Term Annotations
Set type: biological term
Association: protein-biological term associations by occurrence of biological term in abstracts of publications describing phosphosite on protein
Measurement: association by text-mining

Genes (156):
ABL1, ACACA, ACADVL, AKT1, APLP2, APP, AQP2, ARHGEF1, ATF2, ATM, AURKA, BAD, BRCA1, CAMK2A, CCNB1, CDK2, CDKN1B, CEBPA, CHEK1, CHEK2, CREB1, CREBBP, CTNNB1, DAG1, DLG4,
DMTN, DNM1L, DRD3, E2F4, EEF2, EGFR, EIF2AK2, EIF2AK3, EIF2B5, EIF4E, EIF4EBP1, EIF4G1, EIF6, EP300, ERBB2, ERN1, ESR1, EWSR1, FADD, FOS, FOXO3, GATA2, GATA4, GJA1, GLUL,
GRIA1, GRIN2A, GRIN2B, GSK3A, GSK3B, H2AX, H3C1, HBEGF, HTRA2, HTT, ICAM1, IGF1R, INSR, IRF3, IRS1, JAK2, JUND, KCND2, KCNQ2, KIT, LAT, LCP2, LEPR, LYN, MAP2K1,
MAP4, MAPK1, MAPK3, MAPT, MECP2, MYC, MYL12B, MYOCD, NCOA3, NDRG1, NEUROG2, NFATC4, NOS3, NR3C1, NTRK2, OPRD1, OPRK1, OPRM1, PAK1, PDGFRB, PLA2G4A, PLCG1, PLCG2, PLN, PPARGC1A,
PPP1CA, PPP1R12A, PPP1R14A, PPP1R1B, PPP2CA, PRKAA1, PRKCG, PRKCZ, PRKRA, PTK2, PTPN12, PTPN5, PTPN6, PTPRE, RAF1, RB1, RELA, RHO, RPS6, RPS6KA1, RPS6KA4, RPS6KA5, RPS6KB1, RUNX1, RUNX3,
RYR2, SCN10A, SCN5A, SHC1, SIAH2, SLC12A5, SLC9A1, SMAD1, SNAP25, SNCA, SNRNP70, SRC, STAT1, STAT3, STAT5A, SYK, SYN1, TBC1D4, TGFBR2, TLR3, TNNI3, TNS3, TP53, TRPV1, TSC2,
TTN, VASP, WNK1, WNK4, WWOX, WWTR1

Gene list: etiology
